Organism: Rattus norvegicus
Source: miEAA, miRWalk Pathways mature

microRNAs (16):
rno-let-7a-5p rno-miR-132-3p rno-miR-133a-3p rno-miR-15a-5p rno-miR-16-5p rno-miR-18a-5p rno-miR-21-5p rno-miR-290 rno-miR-30a-5p rno-miR-30b-5p rno-miR-30c-5p rno-miR-30d-5p rno-miR-30e-5p rno-miR-322-5p rno-miR-384-5p rno-miR-494-3p

microRNA set: rno05213 Endometrial cancer
